Set: GOMF_P_TYPE_SODIUM_TRANSPORTER_ACTIVITY
Species: Homo sapiens
Database: MSigDB 2026.2.Hs, GO molecular function
Description: P-type sodium transporter activity
Exact source: GO:0008554

Members (6):
- ATP12A (ATPase H+/K+ transporting non-gastric alpha2 subunit)
- ATP1A2 (ATPase Na+/K+ transporting subunit alpha 2)
- ATP1A3 (ATPase Na+/K+ transporting subunit alpha 3)
- ATP1B1 (ATPase Na+/K+ transporting subunit beta 1)
- ATP1A1 (ATPase Na+/K+ transporting subunit alpha 1)
- ATP1A4 (ATPase Na+/K+ transporting subunit alpha 4)
